microRNA set: HECTD1
Species: Homo sapiens
Database: miEAA, miRTarBase mature

microRNAs (20):
hsa-miR-1183 hsa-miR-142-3p hsa-miR-203a-3p hsa-miR-20b-3p hsa-miR-21-5p hsa-miR-210-3p hsa-miR-221-3p hsa-miR-30a-5p hsa-miR-32-5p hsa-miR-335-5p hsa-miR-3613-3p hsa-miR-374a-5p hsa-miR-4280 hsa-miR-4668-5p hsa-miR-4802-5p hsa-miR-5002-5p hsa-miR-6073 hsa-miR-6514-5p hsa-miR-92a-3p hsa-miR-92b-3p
